# nitric oxide transmembrane transporter activity

Organism: Gallus gallus
Source: Gene Ontology annotations
Aspect: molecular function
Evidence codes: IEA electronic annotation

Enables the transfer of nitric oxide, nitrogen monoxide, from one side of a membrane to the other.

Genes annotated directly (1):
- AQP1 (aquaporin 1): enables, IEA

Identifier: GO:0030184
Parent terms: is a transmembrane transporter activity
